# Arp2/3 protein complex

Organism: Saccharomyces cerevisiae S288C
Source: Gene Ontology annotations
Aspect: cellular component
Evidence codes: IBA biological aspect of ancestor; IDA direct assay; IEA electronic annotation; IPI physical interaction

A stable protein complex that contains two actin-related proteins, Arp2 and Arp3, and five novel proteins (ARPC1-5), and functions in the nucleation of branched actin filaments.

Genes annotated directly (7):
- ARP2 (actin-related protein 2): part of, IDA PMID:10377407; IPI PMID:15485833; IBA; IEA
- ARC19 (Arc19p): part of, IDA PMID:10377407; IPI PMID:15485833; IDA PMID:9210376; IEA; 1 more
- ARP3 (actin-related protein 3): part of, IDA PMID:10377407; IPI PMID:15485833; IBA; IEA
- ARC40 (Arc40p): part of, IDA PMID:10377407; IDA PMID:15485833; IPI PMID:15485833; IEA; 1 more
- ARC18 (Arc18p): part of, IDA PMID:10377407; IPI PMID:15485833; IEA; IBA
- ARC15 (Arc15p): part of, IDA PMID:10377407; IPI PMID:15485833; IDA PMID:9210376; IEA; 1 more
- ARC35 (Arc35p): part of, IDA PMID:10377407; IPI PMID:15485833; IDA PMID:9210376; IEA; 1 more

Identifier: GO:0005885
Parent terms: is a protein-containing complex; part of actin cytoskeleton
